# CMP-N-acetylneuraminate metabolic process

Organism: Sus scrofa
Source: Gene Ontology annotations
Aspect: biological process
Evidence codes: IBA biological aspect of ancestor

The chemical reactions and pathways involving CMP-N-acetylneuraminate, a substance composed of 5-(acetylamino)-3,5-dideoxy-D-glycero-D-galacto-non-3-ulosonic acid in glycosidic linkage with cytidine monophosphate.

Genes annotated directly (1):
- O19074: involved in, IBA

Further genes annotated to more specific terms (4):
- CMAS (cytidine monophosphate N-acetylneuraminic acid synthetase)
- GNE (glucosamine (UDP-N-acetyl)-2-epimerase/N-acetylmannosamine kinase)
- NANP (N-acetylneuraminic acid phosphatase)
- NANS (N-acetylneuraminate synthase)

Identifier: GO:0046381
Synonyms: CMP-N-acetylneuraminate metabolism
Parent terms: is a nucleotide-sugar metabolic process
Child terms with annotated genes: CMP-N-acetylneuraminate biosynthetic process (4)
